GO term: flavin-dependent sulfhydryl oxidase activity
Species: Xenopus laevis
Database: Gene Ontology annotations
Description: Catalysis of the reaction: [protein]-dithiol + O2 = [protein]-disulfide + H2O2 using FAD as a cofactor, leading to formation of disulfide bridges in proteins.
Identifier: GO:0016971
Synonyms: flavin-linked sulfhydryl oxidase activity
Parent terms: is a protein-disulfide reductase activity; is a thiol oxidase activity
Aspect: molecular function
Evidence codes: IEA electronic annotation

Genes annotated directly (3):
- gfer.L (growth factor, augmenter of liver regeneration L homeolog): enables, IEA
- qsox2.S (quiescin sulfhydryl oxidase 2 S homeolog): enables, IEA
- qsox1.L (quiescin sulfhydryl oxidase 1 L homeolog): enables, IEA
